Organism: Drosophila melanogaster
Source: FlyEnrichr library GO Biological Process GeneRIF
Set type: genes linked to the term through PubMed papers that mention both

Genes (11):
- repo (reversed polarity)
- Lrt (Leucine-rich tendon-specific protein)
- Ced-12 (Ced-12)
- sr (stripe)
- Kank (kank)
- tx (taxi)
- vg (vestigial)
- sli (slit)
- msk (moleskin)
- Eb1 (Eb1)
- robo2 (roundabout 2)

Set: tendon development (GO:0035989)
